# KYSE-180

Organism: Homo sapiens
Source: Harmonizome dataset COSMIC Cell Line Gene CNV Profiles
Set type: cell line
Association: gene-cell line associations by copy number variation of gene across cell lines
Measurement: copy number variation by microarray

disease: carcinoma, squamous cell (Cell Line Ontology, CLO_0007130)

High copy number (794):
PARP9, COL6A5, BFSP2, ANAPC13, HCLS1, FAM86HP, EPHB1, NDUFB4, LOC339874, POLQ, ZBTB38, PARP14, SLC25A36, MIR4788, RYK, SEMA5B, DTX3L, WDR5B, TF, C3orf36, SRPRB, ASTE1, AMOTL2, TMEM108, PIK3R4,
CD86, TOPBP1, MIX23, LOC100129550, KPNA1, RABL3, PARP15, COL6A6, ARGFX, COL6A4P2, NUDT16, SLCO2A1, GTF2E1, CASR, CSTA, STXBP5L, ATP2C1, FAM162A, FBXO40, RASA2, SPSB4, HGD, CEP63, RAB6B, KY,
NEK11, NUDT16L2P, EMC9, IQCB1, CPNE6, MYLK, TINF2, PCCB, DHRS4-AS1, ADCY5, HACD2, NPHP3-AS1, MIR5704, RNF7, TSSK4, NEDD8, GMPR2, MDP1, NEDD8-MDP1, RNF31, HSPBAP1, DNAJC13, NRL, ACP3, REC8,
PSME1, PSME2, FITM1, TM9SF1, ACAD11, IPO4, PDIA5, SEC22A, TMCC1, NPHP3-ACAD11, MRPL3, CCDC14, ROPN1, SLC49A4, IRF9, DCAF11, RABGGTA, SLC9A9-AS1, TGM1, PCK2, CHMP4A, MYLK-AS1, TRIM42, SLC15A2, MIR5002,
UBA5, EAF2, CLSTN2, TRH, GOLGB1, NPHP3, ILDR1, GRK7, LRP10, JPH4, DHRS2, MMP14, C3orf22, LTB4R2, AJUBA, LTB4R, CHCHD6, SF3B2, RBP1, NUP210P1, RBP2, CHST13, STAG1, CARMIL3, TXNRD3,
PRR23E, RIPK3, GAL3ST3, CBLN3, ACIN1, KHNYN, CDH24, CATSPER1, MIR4707, UROC1, PSMB5, XRN1, C14orf93, C14orf119, ALDH1L1-AS2, CEBPE, HAUS4, PRMT5, ATP1B3, SDR39U1, SLC9A9, CIDEB, CHST2, NFATC4, GK5,
PSMB11, MRPL52, DIPK2A, NOP9, NYNRIN, REM2, CMA1, OXA1L, ZXDC, PLXNA1, KLF15, KALRN, DHRS1, RBM23, AP1G2, ADCY4, NMNAT3, CFAP100, ZIC1, MIR5092, ZIC4, SLC12A8, NALCN-AS1, OR10G3, SLC35G2,
NGDN, A4GNT, MIR548AS, CTSG, DAOA, TFDP2, DAOA-AS1, U2SURP, TRPC1, METTL21EP, ABHD4, LINC00343, ITGBL1, ZNF148, ATR, ZFHX2, MIR5190, NME9, SLC7A7, BIVM-ERCC5, SLC41A3, MIR208B, STXBP6, SALL2, SLC7A8,
SNX4, COPB2, TPP2, DZIP1L, METTL21C, DBR1, IL20RB, MIR2681, LOC100507389, CPNE4, PCOLCE2, PLS1, ALDH1L1-AS1, METTL3, SLC10A2, ERCC5, DAD1, PAQR9, BIVM, NCK1, ALDH1L1, ARMC8, THTPA, HEG1, SOX14,
TOX4, GZMH, GZMB, CLDN18, MIR4705, LOC100289361, LDLRAD4, MME, MIR208A, CEP70, BCL2L2-PABPN1, FOXL2, DHX36, RAB20, ARHGEF26, RAB2B, BPESC1, EFS, CPB1, SLC22A17, CHD8, OSBPL11, PABPN1, LRTM3, TEX30,
PPP1R3E, HOMEZ, TM4SF1, ALG1L1P, FAM86JP, POGLUT2, AGTR1, HLTF-AS1, PRR23C, PLSCR5, FAIM, MRPS22, GYG1, ROPN1B, IL25, HPS3, SNORD8, LDLRAD4-AS1, TM4SF18, BCL2L2, SEH1L, CPA3, SNORD9, HLTF, SUPT16H,
MRAS, CP, MYH7, MYH6, COL4A2-AS1, PRR23A, PISRT1, PRR23B, LOC100507537, CMTM5, MIR548I1, CEP192, MIR4306, PLSCR2, PLSCR1, GPR149, LINC02877, ESYT3, MIR623, PLSCR4, PIK3CB, MIR4307, PLOD2, ARHGEF26-AS1, TM4SF4,
FKSG29, WWTR1, DNAJC3, COMMD2, BRMS1, LOC646903, PFN2, YIF1A, B3GNT1, SLC29A2, RNF13, DZIP1, ABCC4, SOX21, MISO1, CNIH2, KLC2, CD248, UGGT2, WWTR1-AS1, RIN1, TM9SF2, RAB1B, NPAS4, ANKUB1,
RAP2B, TMEM151A, CLDN10, PACS1, PLCH1, DGKG, SLC33A1, KCNAB1-AS2, CCDC87, ST6GAL1, GMPS, CCS, SELENOT, EIF2A, ZDHHC24, SIAH2, MRPL11, P2RY14, P2RY12, P2RY13, PELI3, ADIPOQ-AS1, RPL39L, ADIPOQ, ACTN3,
TSC22D2, MED12L, SERP1, BBS1, MIR5186, GPR87, CLRN1, GPR171, RARRES1, P2RY1, CTSF, RBM14, IGSF10, CLRN1-AS1, RTP1, DPP3, TBCCD1, SPTSSB, MASP1, RTP4, RBM14-RBM4, DNAJB11, NMRAL2P, SSR3, LINC00886,
CRYGS, MLF1, SNORA81, TIPARP, TIPARP-AS1, TMEM14EP, EIF4A2, KCNAB1-AS1, RFC4, LOC253573, AADACL2, AHSG, ETV5, KCNAB1, IRS2, LXN, SPTBN2, SNORA4, LOC101243545, TRA2B, HRG, FETUB, PA2G4P4, GFM1, MIR3919,
SNORD2, RBM4B, RBM4, PTX3, LINC00881, B3GALNT1, SENP2, CCNL1, PC, LINC00880, MBNL1-AS1, RCE1, SCHIP1, TOP6BL, ABCC5, RSRC1, LIPH, MIR15B, MBNL1, G2E3, FAM131A, SHOX2, SYT12, RHOD, SMC4,
LEKR1, LRFN4, TMEM41A, TCIRG1, HTR3D, TRRAP, ABCC5-AS1, POLR2H, MIR3609, IGF2BP2-AS1, THPO, C11orf86, C3orf80, NMD3, MIR4691, CHRD, IGF2BP2, NDUFS8, MAP6D1, SUCNR1, IL12A, NPTX2, PARL, TRIM59, CLCN2,
IFT80, TMEM130, OTOL1, MIR16-2, ALDH3B1, DVL3, ARL14, BRI3, LOC100506071, GRK2, VEPH1, AP2M1, C11orf24, PPM1L, ALG3, EHHADH-AS1, CHKA, VWA5B2, POLD4, SCARNA7, LOC100130987, EHHADH, PPP1CA, YEATS2, SLC66A1LP,
PSMD2, CAMK2N2, ANKRD13D, SCFD1, EIF2B5, BAIAP2L1, CLCF1, SSH3, HTR3E, ABCF3, HTR3C, EPHB3, KPNA7, KPNA4, ALDH3B2, RAD9A, ECE2, TBC1D10C, MIR1224, MAP3K13, COCH, SMURF1, KLHL24, UNC93B1, EIF4G1,
MAGEF1, CABP2, AP4S1, SNORD66, CARNS1, KDM2A, SNHG33, CABP4, MIR624, MGC72080, C3orf70, PITPNM1, CORO1B, PTPRCAP, PRKD1, RPS6KB2, KMT5B, AIP, TBX10, TMEM134, ASNS, ACY3, CDK2AP2, DOC2GP, KLHL6,
GPR152, LINC01551, FOXG1, NUDT8, OCM2, NCEH1, MIR548AI, HECTD1, GSTP1, OPA1, LRP5, B3GNT5, NDUFV1-DT, OPA1-AS1, VPS8, STRN3, NDUFV1, ATP13A4, GHSR, ATP13A5, MCF2L2, ECT2, LOC100130849, MCCC1, PLAAT1,
MIR3147, MGC2889, TNFSF10, LAMP3, SPATA16, AKAP6, GPR33, DCUN1D1, RPL22L1, LOC650226, GUSBP10, ZNF716, ATP11B, HEATR5A, DKFZp434L192, DTD2, EIF5A2, SNORA58, ACTL6A, NDUFB5, ARHGAP5-AS1, CLDN11, SLC7A14, USP13, ARHGAP5,
TAC1, MRPL47, NUBPL, NLGN1, MIR569, SEC62, PEX5L, TNIK, ZNF639, GPR160, PRKCI, LOC100128164, MFN1, GNB4, SLC2A2, MIR4283-1, KCNMB3, GAL, SKIL, FLJ46066, ZMAT3, PHKG1, TESMIN, TTC14, SUMF2,
SAMD7, PHC3, CCDC39, SNORA15, FXR1, CHCHD2, CCT6A, LINC00578, NUPR2, DNAJC19, PSPH, KCNMB2, LRRC31, CPT1A, LRRC34, PIK3CA, MRPS17, NIPSNAP2, LRRIQ4, ZNF713, SEPTIN14, MYNN, TERC, ACTRT3, SNORA22,
MRPL21, IGHMBP2, HPVC1, MRGPRD, VSTM2A, MRGPRF, VOPP1, SEC61G, LANCL2, HHLA1, TPCN2, EGFR-AS1, OC90, EGFR, MIR548K, FADD, PPFIA1, MYEOV, FGF3, CTTN, ANO1, FGF4, CCDC26, FGF19, CCND1,
LTO1, ALG1L2, LRATD2, OR4F5, LOC729737, CDV3, DHRS4, DHRS4L2, TRDC, PPP2R3A, MSL2, TRAV20, DHRS4L1, LINC00333, SLITRK1, SMCO4, DEUP1, TRAC, OR4E2, GGACT, OR10G2, LINC00351, PCCA-AS1, TMTC4, RAP2A,
NALCN, FGF14-IT1, FGF14-AS2, MBNL2, TRD, TRA, TRAV12-1, RNF113B, PCCA, FARP1, MIR3170, STK24, IPO5, FAT3, ZIC2, FGF14, ZIC5, LINC00359, OXGR1, MIR4741, RBBP8, DOCK9, NOVA1, CLYBL, UBAC2-AS1,
UBAC2, GPR183, COL4A2, MIR548AN, SLC15A1, COL4A1, GPR18, PYDC2, CCDC50, GPC6-AS2, LINC00645, CLDN10-AS1, HS6ST3, UTS2B, IQCJ, MFSD1, DCT, TGDS, GPR180, OSTN, KNG1, PCAT1, SNAR-I, GMNC, SST,
LOC100131635, AADAC, IQCJ-SCHIP1, RTP2, BCL6, MIR548H2, IL1RAP, MIR944, P3H2, CLDN16, TMEM207, TPRG1-AS2, CLDN1, TECPR1, LMTK2, BHLHA15, GPC6, TP63, FAM86C2P, MIR1206, FLJ42393, TPRG1, LPP-AS2, MB21D2, LPP,
SNORA63, PLD1, FNDC3B, TMEM212, FGF12, NPAS3, ZNF479, MIR1207, MIR1208, MIR1205, NAALADL2-AS3, PPP6R3, MIR4789, NAALADL2, SI, SLITRK3, BCHE, SERPINI2, LINC02912, TBL1XR1, SOX2-OT, SERPINI1, SOX2, WDR49, PDCD10,
ZBBX, GOLIM4, MIR551B, CCAT1, EGFEM1P, MECOM, POU5F1B, SHANK2-AS1, KCNQ3, SHANK2, IGHG1, IGHE, IGHD, ADAM6, FAM30A, LINC00226, SNORD112, MIR1204, PVT1

Low copy number (1):
ZNF826P
